# regulation of lipid storage

Organism: Sus scrofa
Source: Gene Ontology annotations
Aspect: biological process
Evidence codes: IBA biological aspect of ancestor; IEA electronic annotation

Any process that modulates the rate, frequency or extent of lipid storage. Lipid storage is the accumulation and maintenance in cells or tissues of lipids, compounds soluble in organic solvents but insoluble or sparingly soluble in aqueous solvents. Lipid reserves can be accumulated during early developmental stages for mobilization and utilization at later stages of development.

Genes annotated directly (3):
- ALKBH7 (alkB homolog 7): involved in, IEA
- FTO (FTO alpha-ketoglutarate dependent dioxygenase): involved in, IEA
- NR1H2 (nuclear receptor subfamily 1 group H member 2): involved in, IBA

Further genes annotated to more specific terms (21):
SREBF2, LPL, CES1, PLIN3, C3, PLIN5, APOB, MSR1, TREM2, PLIN2, TTC39D, TTC39B, PLA2G10, HILPDA, ITGB3, ACACB, NR1H3, ITGAV, PPARA, IKBKE, SCARB1

Identifier: GO:0010883
Parent terms: is a regulation of cellular process
Regulates: regulates lipid storage
Child terms with annotated genes: positive regulation of lipid storage (13); regulation of cholesterol storage (12); negative regulation of lipid storage (9); regulation of triglyceride storage (4)
